Ubiquitin-dependent degradation of Cyclin D
Homo sapiens, miEAA, miRPathDB Reactome mature

microRNAs (20):
- hsa-miR-1276
- hsa-miR-130a-3p
- hsa-miR-130b-3p
- hsa-miR-186-5p
- hsa-miR-206
- hsa-miR-224-5p
- hsa-miR-301a-3p
- hsa-miR-301b-3p
- hsa-miR-324-5p
- hsa-miR-331-3p
- hsa-miR-346
- hsa-miR-3666
- hsa-miR-4295
- hsa-miR-454-3p
- hsa-miR-4643
- hsa-miR-488-3p
- hsa-miR-615-3p
- hsa-miR-651-3p
- hsa-miR-653-5p
- hsa-miR-92a-3p
